GO term: interleukin-7-mediated signaling pathway
Species: Danio rerio
Database: Gene Ontology annotations
Description: The series of molecular signals initiated by interleukin-7 binding to its receptor on the surface of a cell, and ending with the regulation of a downstream cellular process, e.g. transcription.
Identifier: GO:0038111
Synonyms: IL-7-mediated signaling pathway; interleukin-7-mediated signalling pathway
Parent terms: is a cytokine-mediated signaling pathway; part of cellular response to interleukin-7
Aspect: biological process
Evidence codes: IBA biological aspect of ancestor

Genes annotated directly (1):
- il7r (interleukin 7 receptor): involved in, IBA
